Organism: Mus musculus
Source: Gene Ontology annotations
Aspect: biological process
Evidence codes: IEA electronic annotation

Genes annotated directly (1):
- Gdf2 (growth differentiation factor 2): involved in, IEA

Further genes annotated to more specific terms (109):
Bmp2 Fgf9 Axin1 Kdr Tgfbr1 Gdf7 Zc3h3 Ube2o Bmp10 Hsp90ab1 Fermt1 Tgfbr3 Msx2 D130043K22Rik Elapor2 Tgfb3 Rbpj Vsir Ccn1 Crb2 Smad3 Hfe Twsg1 Tgfbr2 Men1
Snw1 Acvr2a Tsc22d1 Zeb2 Hes5 Ing2 Bmp4 Cdh5 Flcn Dab2 Gpc3 Ark2c Pparg Fbxl15 Crebbp Kcp Sox11 Acvr1 Ep300 Tgfb1i1 Csnk2b Synj2bp Tbx20 Glce Tgfb1
Smad2 Nup93 Rnf111 Jak2 Ngly1 Hipk2 Npnt Nrros Gdf11 Inhba Notch2 Eng Bmp6 Acvrl1 Pelo Gdf5 Acvr2b Acvr1b Gdf6 Sdcbp Gipc1 Adissp Lrg1 Smad4 Bmpr1a
Bmp7 Msx1 Ppp1r8 Neo1 Myocd Thbs1 Parp1 Ilk Bmpr2 Zfp423 Hes1 Notch1 Foxd1 Lgals9 Cdkn2b Atoh8 Sulf1 Gata6 Bmper Stk11 Cdkn1c Cited2 Furin Itga8 Numa1
Tgfb2 Got1 Bmp5 Fkbp8 Gata4 Scube3 Slc2a10 Amh Nodal

GO term: positive regulation of transmembrane receptor protein serine/threonine kinase signaling pathway
Any process that increases the rate, frequency, or extent of the series of molecular signals generated as a consequence of a transmembrane receptor serine/threonine kinase binding to its physiological ligand.
Identifier: GO:0090100
Synonyms: positive regulation of transmembrane receptor protein serine/threonine kinase signalling pathway
Parent terms: is a positive regulation of signal transduction; is a regulation of transmembrane receptor protein serine/threonine kinase signaling pathway
Regulates: positively regulates cell surface receptor protein serine/threonine kinase signaling pathway
Child terms with annotated genes: positive regulation of transforming growth factor beta receptor signaling pathway (33); positive regulation of BMP signaling pathway (41); positive regulation of activin receptor signaling pathway (7); positive regulation of SMAD protein signal transduction (41)
